Set: KIZ-AS1
Species: Homo sapiens
Database: Enrichr library lncHUB lncRNA Co-Expression
Set type: genes whose expression correlates most with the named gene across public RNA-seq samples
Resource: https://amp.pharm.mssm.edu/lnchub/

Genes (100):
- INO80D (INO80 complex subunit D)
- ZNF891 (zinc finger protein 891)
- SPDYE1 (speedy/RINGO cell cycle regulator family member E1)
- POU2F1 (POU class 2 homeobox 1)
- ZBTB20 (zinc finger and BTB domain containing 20)
- GPATCH2L (G-patch domain containing 2 like)
- ANKRD36 (ankyrin repeat domain 36)
- ZNF81 (zinc finger protein 81)
- HMBOX1 (homeobox containing 1)
- MKLN1 (muskelin 1)
- TAS2R13 (taste 2 receptor member 13)
- SMG1 (SMG1 nonsense mediated mRNA decay associated PI3K related kinase)
- ARID1B (AT-rich interaction domain 1B)
- ZC3H6 (zinc finger CCCH-type containing 6)
- ZNF141 (zinc finger protein 141)
- GPR52 (G protein-coupled receptor 52)
- ZC3H12B (zinc finger CCCH-type containing 12B)
- ZNF518A (zinc finger protein 518A)
- ASB14 (ankyrin repeat and SOCS box containing 14)
- CDR1 (cerebellar degeneration related 1)
- PBOV1 (prostate and breast cancer overexpressed 1)
- ZNF510 (zinc finger protein 510)
- ZNF445 (zinc finger protein 445)
- TAS2R50 (taste 2 receptor member 50)
- RC3H1 (ring finger and CCCH-type domains 1)
- KCNRG (potassium channel regulator)
- TYW5 (tRNA-yW synthesizing protein 5)
- REV3L (REV3 like, DNA directed polymerase zeta catalytic subunit)
- BIRC6 (baculoviral IAP repeat containing 6)
- OCLM
- PROX2 (prospero homeobox 2)
- ZNF407 (zinc finger protein 407)
- TSSK4 (testis specific serine kinase 4)
- C11orf65 (chromosome 11 open reading frame 65)
- ANKRD61 (ankyrin repeat domain 61)
- ZNF852 (zinc finger protein 852)
- TAS2R19 (taste 2 receptor member 19)
- WDPCP (WD repeat containing planar cell polarity effector)
- ERCC6L2 (ERCC excision repair 6 like 2)
- LCOR (ligand dependent nuclear receptor corepressor)
- ZNF493 (zinc finger protein 493)
- C6orf163 (chromosome 6 open reading frame 163)
- ZNF292 (zinc finger protein 292)
- ZNF717 (zinc finger protein 717)
- BAZ2B (bromodomain adjacent to zinc finger domain 2B)
- GCNT7 (glucosaminyl (N-acetyl) transferase family member 7)
- FSIP2 (fibrous sheath interacting protein 2)
- MAK (male germ cell associated kinase)
- ZNF782 (zinc finger protein 782)
- AKAP11 (A-kinase anchoring protein 11)
- ZNF519 (zinc finger protein 519)
- ZNF708 (zinc finger protein 708)
- CLHC1 (clathrin heavy chain linker domain containing 1)
- PUS7L (pseudouridine synthase 7 like)
- PRSS48 (serine protease 48)
- CHD9 (chromodomain helicase DNA binding protein 9)
- KIZ (kizuna centrosomal protein)
- ANKRD36B (ankyrin repeat domain 36B)
- TAS2R46 (taste 2 receptor member 46)
- SPDYE16 (speedy/RINGO cell cycle regulator family member E16)
- BLTP1 (bridge-like lipid transfer protein family member 1)
- USP34 (ubiquitin specific peptidase 34)
- TAS2R4 (taste 2 receptor member 4)
- ADAM20 (ADAM metallopeptidase domain 20)
- ASH1L (ASH1 like histone lysine methyltransferase)
- AGO3 (argonaute RISC catalytic component 3)
- SPATA31G1 (SPATA31 subfamily G member 1)
- ALMS1 (ALMS1 centrosome and basal body associated protein)
- DGKH (diacylglycerol kinase eta)
- POU5F2 (POU domain class 5, transcription factor 2)
- ZNF451 (zinc finger protein 451)
- KMT2C (lysine methyltransferase 2C)
- ZNF460 (zinc finger protein 460)
- SPDYE5 (speedy/RINGO cell cycle regulator family member E5)
- N4BP2L2 (NEDD4 binding protein 2 like 2)
- ZNF678 (zinc finger protein 678)
- ANKAR (ankyrin and armadillo repeat containing)
- TAS2R20 (taste 2 receptor member 20)
- CCDC66 (coiled-coil domain containing 66)
- BRWD1 (bromodomain and WD repeat domain containing 1)
- UBN2 (ubinuclein 2)
- SHPRH (SNF2 histone linker PHD RING helicase)
- SPIN2A (spindlin family member 2A)
- TAS2R3 (taste 2 receptor member 3)
- NF1 (neurofibromin 1)
- MBD5 (methyl-CpG binding domain protein 5)
- OR1L6 (olfactory receptor family 1 subfamily L member 6)
- NKTR (natural killer cell triggering receptor)
- TAS2R31 (taste 2 receptor member 31)
- USP45 (ubiquitin specific peptidase 45)
- TNRC6B (trinucleotide repeat containing adaptor 6B)
- ARL13A (ARF like GTPase 13A)
- ZBTB37 (zinc finger and BTB domain containing 37)
- PHC3 (polyhomeotic homolog 3)
- VPS13C (vacuolar protein sorting 13 homolog C)
- VPS13B (vacuolar protein sorting 13 homolog B)
- TRIM13 (tripartite motif containing 13)
- NFAT5 (nuclear factor of activated T cells 5)
- HELZ (helicase with zinc finger)
- TAS2R30 (taste 2 receptor member 30)
